# leukemia inhibitory factor receptor activity (GO:0004923)

Organism: Homo sapiens
Source: miEAA, GO Annotations indirect mature

microRNAs (146):
hsa-miR-6820-3p, hsa-miR-27a-3p, hsa-miR-4703-5p, hsa-miR-548ay-5p, hsa-miR-5011-5p, hsa-miR-4661-5p, hsa-miR-3692-3p, hsa-miR-548h-5p, hsa-miR-676-3p, hsa-miR-203a-3p, hsa-miR-98-5p, hsa-miR-331-5p, hsa-miR-25-3p, hsa-miR-499a-3p, hsa-miR-5697, hsa-miR-144-3p, hsa-miR-215-5p, hsa-miR-548ab, hsa-miR-92b-3p, hsa-miR-125a-5p, hsa-miR-548aq-5p, hsa-miR-4760-3p, hsa-miR-362-3p, hsa-miR-335-5p, hsa-miR-3924,
hsa-miR-449b-3p, hsa-miR-6507-3p, hsa-miR-2355-3p, hsa-miR-4473, hsa-miR-101-3p, hsa-miR-3908, hsa-miR-6074, hsa-miR-548as-5p, hsa-miR-92a-3p, hsa-miR-4778-5p, hsa-miR-4729, hsa-miR-3941, hsa-miR-6126, hsa-miR-526b-5p, hsa-miR-511-3p, hsa-miR-548au-5p, hsa-miR-516b-5p, hsa-miR-1252-3p, hsa-miR-4252, hsa-miR-190b-5p, hsa-miR-20b-3p, hsa-miR-3614-3p, hsa-miR-7852-3p, hsa-miR-6864-5p, hsa-miR-512-3p,
hsa-miR-5706, hsa-miR-3164, hsa-miR-1296-5p, hsa-miR-223-5p, hsa-miR-559, hsa-miR-548b-5p, hsa-miR-128-3p, hsa-miR-548ap-5p, hsa-miR-4501, hsa-miR-134-5p, hsa-miR-4272, hsa-miR-3120-3p, hsa-miR-5003-3p, hsa-miR-4804-3p, hsa-miR-142-3p, hsa-miR-548am-5p, hsa-miR-548p, hsa-miR-340-5p, hsa-miR-8485, hsa-miR-7-1-3p, hsa-miR-3942-5p, hsa-miR-548y, hsa-miR-3118, hsa-miR-125b-5p, hsa-miR-26b-3p,
hsa-miR-548ae-5p, hsa-miR-30b-5p, hsa-miR-216a-3p, hsa-miR-3177-5p, hsa-miR-548ar-5p, hsa-miR-548d-5p, hsa-miR-367-3p, hsa-miR-3658, hsa-miR-184, hsa-miR-4766-3p, hsa-miR-4804-5p, hsa-miR-4720-3p, hsa-miR-4782-5p, hsa-miR-32-5p, hsa-miR-329-3p, hsa-miR-1277-5p, hsa-miR-30a-5p, hsa-miR-493-3p, hsa-miR-5589-3p, hsa-miR-30e-5p, hsa-miR-603, hsa-miR-513a-5p, hsa-miR-4304, hsa-miR-548c-5p, hsa-miR-548ad-5p,
hsa-miR-6073, hsa-miR-548i, hsa-miR-892a, hsa-miR-3927-5p, hsa-miR-548ak, hsa-miR-1303, hsa-miR-8060, hsa-miR-4678, hsa-miR-548bb-5p, hsa-miR-7-2-3p, hsa-miR-21-5p, hsa-miR-548l, hsa-miR-103a-2-5p, hsa-miR-590-3p, hsa-miR-1-3p, hsa-miR-302c-3p, hsa-miR-615-3p, hsa-miR-3137, hsa-miR-548j-5p, hsa-miR-4789-5p, hsa-miR-30c-5p, hsa-miR-190a-5p, hsa-miR-8054, hsa-miR-192-5p, hsa-miR-4328,
hsa-miR-190a-3p, hsa-miR-4785, hsa-miR-132-3p, hsa-miR-520f-3p, hsa-miR-548k, hsa-miR-548w, hsa-miR-4650-3p, hsa-miR-27b-3p, hsa-miR-488-5p, hsa-miR-548o-5p, hsa-miR-548a-5p, hsa-miR-363-3p, hsa-miR-6867-5p, hsa-miR-6083, hsa-miR-4635, hsa-miR-223-3p, hsa-miR-30d-5p, hsa-miR-548av-5p, hsa-miR-212-3p, hsa-miR-3681-3p, hsa-miR-451b
